Set: hsa-miR-4774-5p
Species: Homo sapiens
Database: Harmonizome dataset TargetScan Predicted Nonconserved microRNA Targets
Link: http://www.targetscan.org/cgi-bin/targetscan/vert_70/targetscan.cgi?mirg=hsa-miR-4774-5p
Set type: microRNA
Association: target gene-microRNA associations predicted using nonconserved miRNA seed sequences
Measurement: association by computational motif search

Genes (263):
FOXA1, PLEKHG1, C3orf70, ZNF684, STRADB, GREB1, ETFRF1, NHLRC2, CEP76, TRIM6, NETO1, KCNIP2, S100A10, TMEM217, PLAG1, DSTYK, CHSY1, CALCA, AKAP11, COL11A1, ZNF677, SLC35C1, RFX3, GABARAPL2, MCUR1,
ABCA10, ZNF215, TEX15, PRRC1, VPS13A, SPAG16, PLAC8, PRRG1, TRPM7, FAM220A, ZMYM4, HSD3B1, RPF1, CABLES1, PCDH11X, NUDT16, B3GALT4, PSTK, DTWD2, ZNF174, CRBN, SLC27A3, CNTF, TLR10, GLO1,
SLC6A14, TMEM60, SLC18A2, VN1R1, BCLAF3, P2RY14, SMCHD1, ERCC6L2, TMEM260, RPL22, SYNJ2BP, RUFY3, MRS2, ZNF493, FNDC3B, ZNF776, AFDN, SLC4A8, GTF2A2, PRLR, BTBD7, GARIN5B, USP3, EGF, PHC1,
MTFR1, KCNJ6, POU2F1, SLC16A10, FPR3, CIRSR, ZDHHC11, RUMY2, SLC39A6, KRT79, SNAP91, RUMY1, COQ9, RUMY4, DACH1, DHRS12, ABCC9, NIN, HBEGF, SEM1, SHC1, DCAF8L1, HNRNPK, VSIG4, PHF19,
CARINH, TNFSF4, PRRX1, ZFP82, OPRK1, LRRK2, UPF2, PBOV1, ZNF132, GLIPR1L2, RND3, GAL3ST1, PYHIN1, TAGAP, NDUFAF5, C4orf33, BORCS5, RASL11B, GABRG1, KCTD3, BCCIP, PCMTD2, MARK1, PRG4, CYP27C1,
PEX14, SANBR, C11orf87, KRABD1, RGL2, L3MBTL1, TMEM167B, FAM3B, TAFA3, EVI5, ENPP1, LYPD1, TMEM33, PRR23B, SLC12A6, CSPG5, GPRC5B, SNRPE, RBM41, PIGK, CAMK4, BBX, FPGT-TNNI3K, PRKN, WNK1,
SRBD1, IQCH, LY75-CD302, NIFK, MEIOC, CD302, NET1, NUMB, MIER1, PI4K2B, DOCK7, RABL3, MAP4K4, ZKSCAN7, CASP8, WIPF1, EP300, AP5M1, ZSCAN25, PSIP1, UBXN2A, VEZF1, ACOT12, RSPO3, MRPL27,
GPR160, AVIL, ZNF491, HS2ST1, TIMELESS, TP63, ATP5F1A, DESI2, TOX3, RHOQ, BRWD1, DHFR, CASP12, MAP4K3, CDC25A, SMAD1, CALCRL, C1QTNF3, ACO1, MIEF1, TOMM22, MFAP3L, TJP2, TMEM70, GPRIN3,
STAT4, PPP1R2, ZNF107, SLC17A3, UBR3, MMS22L, BBOF1, SMAD6, NTS, ASXL2, ORC5, SRRM4, DHFR2, ARL14EP, FAM199X, ID2, ANKRD49, CCDC112, NPAP1, ZFYVE28, SACK1D, SYAP1, E2F7, IL1RAP, VEZT,
TLCD5, GABRR1, SEC62, CYFIP1, ITSN2, IFNA13, USP14, SLC35A5, PDE6G, RCOR3, SGPP1, ATRAID, ANOS1, PPP2R5E, ARHGEF15, DIPK2A, EBLN2, RGS12, DOCK4, CCDC120, PARG, PRKAB2, P2RY2, APLF, ZNF655,
ANKRD17, DBF4, TCAF1, FXR1, SULF1, ATL2, ZNF641, WDR4, PIGN, ZNF853, MTURN, TSTD3P, SELE
